Organism: Mus musculus
Source: Enrichr library ESCAPE (part 1 of 2)
Set type: gene sets from embryonic stem cell studies: binding targets, perturbation responses, interactions and screen hits
Resource: http://www.maayanlab.net/ESCAPE/

Up-regulated or higher (2127):
1110008E08Rik, 1600014C10Rik, 1700001K23Rik, 1700003E16Rik, 1700016G22Rik, 1700017G19Rik, 1700025G04Rik, 1700027A07Rik, 1700037C18Rik, 1700038P13Rik, 1700046C09Rik, 1810062G17Rik, 2010010I01Rik, 2200002D01Rik, 2210039B01Rik, 2210416O15Rik, 2310014F06Rik, 2310030G06Rik, 2410004I01Rik, 2500004C02Rik, 2610008E11Rik, 2610300M13Rik, 2700033N17Rik, 2810047J09Rik, 2810403D21Rik,
2810459M11Rik, 3110054G05Rik, 4732423E21Rik, 4833414E09Rik, 4833418N02Rik, 4921511C10Rik, 4930421J07Rik, 4930452L12Rik, 4930519G04Rik, 4930523C07Rik, 4930533B18Rik, 4930551E15Rik, 4930555G01Rik, 4930592C13Rik, 4930594M22Rik, 4933405L10Rik, 4933407I18Rik, 4933412E12Rik, 4933421O10Rik, 4933424G06Rik, 5031434O11Rik, 5033430I15Rik, Grp, 5730409E04Rik, 5730416F02Rik,
5730416O20RIK, 5830411K21RIK, 5830426C09Rik, 5830448L01Rik, 6030487A22Rik, 6330409D20Rik, 6330562C20Rik, 6430503K07Rik, 6720422M22Rik, 6720475J19Rik, 8430408J09Rik, 9030613N10Rik, 9030625G05Rik, 9130008F23Rik, 9230110I02Rik, 9330118A15Rik, 9330151L19Rik, 9330159N05Rik, 9330162012Rik, 9330209N08Rik, 9430027B09Rik, 9430078G10Rik, 9430091E24Rik, 9530082P21Rik, 9630015K15Rik,
9630026C02Rik, 9630045H20Rik, 9930012K11Rik, 9930014A18Rik, A230055J12RIK, A330075M08Rik, A330087D11Rik, A330094K24Rik, A430110L20Rik, A630001O12Rik, A630012P03Rik, A730011C13Rik, A730018C14Rik, A730098A19Rik, A830036E02Rik, A830052D11Rik, A930007I19Rik, A930017M01Rik, A930024E05Rik, A930025A13Rik, AA986860, Aadac, Aadat, Loricrin, Aatk,
Dcc, Abcd2, Abcg5, Abhd14b, Abl1, Ablim3, ABP1, Acadl, Ackr4, Acot1, Acot2, Acot3, Acsbg1, Acsl3, Acsl5, Acta1, Acta2, Actg2, Acvr1, Adad1, Adam8, Adamts12, Adamts15, Adamts18, Adamts19,
Adamts7, Adcy6, Adgra2, Adgra3, Adgrb3, Adgrg1, Adgrl2, Adgrv1, Adk, Adora1, Adora2a, Adra2a, AF529169, Afap1, Afap1l1, Afap1l2, Aff3, Agbl3, Aggf1, Agpat4, Agrn, Agxt, Ahnak, Ahr, AI314180,
AI317395, AI413194, AI451617, AI504432, AI661453, Aif1l, Aifm3, Airn, Akap6, Akr1b10, Akt3, Alcam, Aldh1a1, Aldh1a7, Aldh5a1, Aldh8a1, Alox15, Alox5, Alpk1, Alx1, Amer2, Amfr, Amigo2, Amot, Amotl1,
Amotl2, Amy1, Angpt1, Angpt2, Ank, Ank2, Ankrd1, Anks1b, Anks6, Ano1, Ano5, Antxr1, Antxr2, Anxa3, Anxa4, Anxa9, Aox1, Ap3b2, Apaf1, Apba2, Apbb1, Aph1b, Apln, Apob, Apobec1,
Apol7b, Apol7e, App, Arap3, Arfgef3, Arhgap18, Arhgap24, Arhgap25, Arhgap27, Arhgap28, Arhgap29, Arhgap31, Arhgap6, Arhgdig, Arhgef16, Arhgef17, Arhgef25, Arhgef40, Arhgef5, Arhgef6, Arid3a, Arl4c, Armcx2, Armcx3, Armcx4,
Armh1, Arnt2, Arpc5, Arrb1, Arrdc1, Arsb, Arsi, Dok1, Artn, Asb10, Asb13, Asb4, Ascl2, Bnc1, Asprv1, Astn1, Asz1, Atoh8, Atp10a, Atp8a2, Atrnl1, Atxn1, AU022751, AW555464, Axin2,
B130020M22RIK, B230208H11Rik, B2m, B3galt1, B3gnt5, B3gnt8, B430105G09Rik, B4galt2, B4galt4, B4galt6, B930001P03Rik, B930095G15Rik, B930099G20, Baalc, Bace2, Bach2, Bag2, Bahcc1, Baiap2l1, Barx1, Baz1a, BB166591, Bbx, BC005764, BC023829,
BC030343, BC034090, BC037156, BC048679, BC049352, BC051142, BC068157, BC089491, Bcar1, Bcar3, Bcl11a, Bcl11b, Bcl2, Bcl2l1, Bcl2l15, Bcl7c, Bend6, Bend7, Bhlhe22, Bhlhe40, Bin1, Bmp1, Bmp7, Bmpr1a, Bmpr1b,
Bmyc, Bok, Brip1, Brsk2, Bst2, Btla, Btn1a1, Btnl9, C030016D13Rik, C030018P15Rik, C130021I20Rik, C130089K02Rik, C1ql3, C1qtnf2, C230012O17Rik, C230066G23Rik, C76336, C77614, C78205, C81436, C86695, Ca14, Ca4, Cables1, Cacfd1,
Cachd1, Cacna1g, Cacnb2, Cacnb3, Cadm3, Cadps, Calcb, Calcr, Calcrl, Cald1, Calm5, Calml3, Calml4, Calr4, Camk1, Camk2d, Camk2n2, Cap2, Capg, Capn2, Capn6, Cpb2, Cpb1, Card10, Card19, Cask,
Casp12, Casp3, Casp6, Casp8, Casr, Castor2, Cav1, Cav2, Cavin1, Cbfa2t3, Cbln2, Cbr3, Ccdc149, Ccdc160, Ccdc194, Ccdc198, Ccdc24, Ccdc71l, Ccdc82, Ccl20, Ccn1, Ccn2, Ccna1, Ccnd2, Ccne2,
Ccng2, Cd109, Cd151, Cd24a, Cd274, Cd302, Cd40, Cd59b, Cd63, Cd83, Cd86, Cd8a, Cd8b1, Cd99l2, Cda, Cdc42ep4, Cdc42ep5, Cdcp1, Cdh10, Cdh17, Cdh2, Cdhr2, Cdhr5, Cdk14, Cdk6,
Cdkl1, Cdkn1a, Cdkn1c, Cdkn2a, Cdkn2b, Cdx2, Cdx4, Ceacam19, Cebpd, Cebpe, Celf2, Celf3, Celf6, Cers2, Cfap251, Cfap299, Cfc1, Cfi, Cflar, Cftr, Cgn, Cgref1, Cgrrf1, Chrdl1, Chrdl2,
Chrna1, Chrna4, Chrnb1, Chrnb2, Chst1, Chst14, Chst15, Chst2, Chst7, Chsy3, Cib2, Cilp2, Cimip3, Cimip4, Cited1, Cited2, Cited4, Clca4a, Clcn4, Cldn1, Cldn23, Cldn5, Cldn6, Cldn7, Clec10a,
Clec4a3, Clec4g, Clic1, Clic4, Clic5, Cln6, Clu, Clvs2, Cmah, Cmbl, Cmpk2, Cmtm3, Cmtm8, Cnih2, Cnksr1, Cnn1, Cnn2, Cnrip1, Cntn1, Cntnap2, Cntnap3, Cobll1, Col11a1, Col14a1, Col25a1,
Col27a1, Col2a1, Col4a5, Col4a6, Col5a2, Col7a1, Colec12, Commd3, Coro2a, Cpeb1, Cplx2, Cpne6, Cpxm2, Cpz, Cracd, Cracr2b, Crb2, Creb3l2, Creg2, Crip2, Crisp4, Crispld1, Crtc3, Cryba1, Crygb,
Csmd2, Csrp1, Cst3, Csta1, Cstad, Ctdsp1, Ctdsp2, Ctdspl, Cthrc1, Ctla2a, Ctps2, Ctr9, Ctsh, Ctsl, Ctxn1, Cubn, Cutal, Cxadr, Cxcl10, Cxcl12, Cxcl16, Cyfip2, Cyld, Cyp19a1, Ahrr,
Cyp1a2, Cyp1b1, Cyp26a1, Cyp27a1, Cyp2c70, Cyp2j11, Cyp2j13, Cyp2j6, Cyp2j9, Cyp2r1, Cyp4f15, Cyp4x1, CYPT9, Cysltr1, D030041H20RIK, D18Ertd613e, D230022J07Rik, D230046O15Rik, D430019H16Rik, D4Ertd681e, D530037H12Rik, D5Ertd579e, D630003M21Rik, D630045J12Rik, D730003K21Rik,
D7Zem2, D830030K20Rik, Dab2, Dact1, Dag1, Dapk2, Dbn1, Dbndd1, Dchs1, Dclk1, Dcn, Dcxr, Ddit4, Ddit4l, Ddr1, Ddx4, Defb10, Defb15, Dennd11, Dennd2d, Dhh, Dhrs3, Dio3, Disp2, Dkk1,
Dlg3, Dlg4, Dlk1, Dll3, Dlx1, Dlx2, Dlx3, Dlx5, Dlx6, Dlx6os1, Dlx6os2, Dmkn, Dmrt2, Dmrt3, Dmrta1, Dmrta2, Dnah1, Dnmt3bos, Dock11, Dock8, Dok2, Dok5, Dpp6, Dpysl2, Dsc2,
Dse, Dsg2, Dspp, Dtna, Dtx3l, Dtx4, Duoxa2, Dusp10, Dusp14, Dusp16, Dusp22, Dusp26, Dusp5, Dusp6, Dusp8, DUXBL, Dydc2, Dync1i1, Dzip1l, E030013I19Rik, E030044B06Rik, E030047P09Rik, E230006M18Rik, E230012P03, E2f6,
E330022O07, Ebf2, Ecrg4, Ecscr, Edem1, Edn1, Eef2k, Eeig2, Efemp1, Efemp2, Efna1, Efna3, Efna4, Efna5, Efnb1, Efnb2, EG625445, EG640081, Egfr, Egln1, Egln3, Eif4e3, Eif4g3, Elapor2, Elfn1,
Elmo1, Emilin1, Eml1, Emp2, Endod1, Enho, ENSMUSG00000068790, Nbl1, Epb41l3, Epb41l5, Epdr1, Epha1, Epha7, Ephb1, Ephx4, Erap1, Erbin, Erich2, Errfi1, Espn, Esx1, Ets1, Eva1b, Eva1c, Evx1,
Evx1os, Exoc3l4, Eya1, F10, Fabp4, Fabp5, Fabp7, Fads2, Fads3, Fam107b, Fam110c, Fam131a, Fam131b, Fam135b, Fam13a, Fam13c, Fam162b, Fam171a1, Fam171b, Fam181b, Fam53b, Fam89a, Fam90a1b, Farp1, Fas,
Fat1, Faxc, Fbln1, Fbn2, Fbxl21, Fbxl7, Fbxo4, Fcgr3, Fgd2, Fgd5, Fgf13, Fgf14, Fgf22, Fgf5, Fgf8, Fgfbp1, Fgfbp3, Fgfr1, Fgfr2, Fgl2, Fhdc1, Fhip1a, Fhl1, Fhl2, Fhod1,
Fibin, Fign, Flna, Flnb, Flnc, Flrt1, Flrt3, Flt1, Flt3, Fmn1, Fn3k, Fnd3c2, Fndc3c1, Fndc5, Fosl2, Foxa2, Foxb2, Foxc1, Foxd1, Foxd4, Foxj2, Foxl2, Fras1, Frem2, Frk,
Frmd3, Frmd4b, Frrs1l, Frzb, Fst, Fstl1, Fthl17a, Fuca2, Furin, Fut4, Fv1, Fxyd6, Fxyd7, Fyn, Fzd1, Fzd10, Fzd2, Fzd3, Fzd6, G630016G05Rik, G730013B05Rik, Gabra2, Gabra3, Gabra4, Gabra5,
Gabrb3, Gabrg1, Gadd45b, Gal3st4, Galns, Galnt14, Galnt16, Galnt18, Galnt3, Galntl5, Galr2, Gask1b, Gata2, Gata3, Gatm, Gbe1, Gbp2, Gbp2b, Gbp3, Gbp6, Gcgr, Gcm2, Gdap1, Rgs16, Gdpd2,
Gfra1, Ggt7, Ggta1, Ghr, Gja1, Gli3, Glipr2, Glis3, Glra2, Glt28d2, Gm10760, GM1358, Gm15417, Gm1553, Gm1604a, Gm16412, Gm16434, Gm266, Gm5126, Gm5409, Gm5577, Gm5606, Gm7932, Gm8613, Gm9124,
Gm9927, Gmnn, Gmpr, Gna14, Gnao1, Gnas, Gng10, Gng11, Gng13, Gng2, Gngt1, Gpc1, Gpc3, Gpc6, Gpm6a, Gpm6b, Gpr156, Gpr173, Gpr20, Gpr85, Gprc5c, Gprin1, Gpsm1, Gpx8, Gramd1c,
Gramd2b, Greb1, Gria3, Grifin, Grik3, Grik5, Grin3a, Grip1, Grm6, Gsap, Gsn, Gstt1, Gucy1a1, Gucy1b1, Gulp1, Gyg1, Gzmg, H2-M2, H2-T10, H2-T22, Hacd1, Hand1, Hand2, Hapln1, Hapstr2,
Has2, Has2os, Hdac11, Hdac7, Hdac9, Hdgfl3, Hdx, Hebp2, Hectd1, Hecw1, Heph, Herc6, Herpud1, Hes1, Hes6, Heyl, Hhat, Hip1, Hipk3, Hivep2, Hlx, Hmcn1, Hmga2, Hmgb3, Hmgcll1,
Hmgn3, Hmgn5, Hmx1, Hoatz, Cpd, Hoxa1, Hoxa4, Hoxa5, Hoxa9, Hoxb1, Hoxb2, Hoxb4, Hoxb5, Hoxb6, Hoxb8, Hoxc10, Hoxc13, Hoxc6, Hoxc8, Hoxc9, Hoxd1, Hoxd11, Hoxd13, Hpx, Hrc,
Hrct1, Hs3st4, Hs3st6, Hs6st2, Hsd11b2, Hsf5, Hspa12b, Hspb2, Hspb3, Htr1d, Hyi, Id1, Id2, Id4, Ido1, Ido2, Ier3, Ier5, Iffo2, Ifi27l2a, Ifi35, Ifi47, Ifng, Ifngr1, Ift81,
Igdcc4, Igf1r, Igf2os, Igfbp2, Igfbp3, Igfbp5, Igkv4-72, Igsf1, Igsf10, Igsf11, Igsf9, Igtp, Ihh, Iho1, Il10, Il10rb, Il15, Il15ra, Il17rc, Il17rd, Il18, Il2rb, Il33, Il34, Il4ra,
Ildr2, Ilk, Inka1, Inka2, Inpp1, Inpp4b, Inppl1, Insl6, Irf1, Irf6, Irgm1, Irgm2, Irs2, Irs3, Irs4, Irx1, Irx2, Irx3, Irx5, Isg15, Isl2, Ism1, Isx, Itga3, Itga8,
Itgb1, Itgb3bp, Itgb8, Itgbl1, Itm2a, Itm2c, Itpripl2, Jade3, Jak2, Jakmip2, Jam3, Jazf1, Jph1, Jph2, Jph3, Jun, Jund, Kalrn, Kank1, Katnal2, Kbtbd13, Kcna1, Kcna6, Kcnab2, Kcne3,
Kcne5, Elk3, Kcnip2, Kcnip3, Kcnj3, Kcnk1, Kcnmb1, Kcnmb4, Kcnmb4os2, Kcnq3, Kcns2, Kctd10, Kctd12b, Kctd6, Kdm6b, Khk, Kif13a, Kif1a, Kif21a, Kif26b, Kif2a, Kirrel1, Kis2, Klf6, Klf7,
Klhdc2, Klhdc7a, Klhl13, Klhl23, Klhl26, Klhl29, Klhl8, Klk6, Kras, Kremen2, Krt12, Krt14, Krt16, Krt18, Krt19, Krt20, Krt7, Krt8, Krtcap3, Krtdap, Ktn1, Kynu, L3mbtl3, Lama4, Lama5,
Lamb1, Lamb3, Lamc2, Lancl3, Larp6, Lats2, Lax1, Lcn8, Ldaf1, Ldb2, Ldlrad4, Lefty1, Leng9, Letm2, Lfng, Lgals3bp, Lgals7, Lgi3, Lhfpl2, Lhx1, Lhx2, Lhx9, Lif, Limd2, Lipg,
Lmo2, LOC432961, LOC434624, LOC625360, LOC628205, LOC665918, LOC674794, LOC675962, LOC676870, Loxl3, Loxl4, Lpar2, Lpar4, Lpar6, Lpp, Lratd2, Lrrn4, Lrig2, Lrp1, Lrp2, Lrp3, Lrp4, Lrp5, Lrp8, Lrrc3,
Lrrc4b, Lrrc8b, Lrrc8c, Lrrfip1, Lrriq1, Lrrk1, Lrrk2, Lsamp, Lsr, Ltb, Ltb4r1, Ltbr, Ltc4s, Lxn, Ly96, Lyn, Lypd1, Lypd6, Lypd6b, Lysmd2, Lysmd3, Lzts2, Mab21l1, Mab21l4, Macc1,
Macf1, Madcam1, Maf, Mafb, Mafk, Magea9, Maged1, Maged2, Mal2, Malat1, Mall, Mamdc2, Maml2, Maml3, Man1a, Man1c1, Map2, Map3k15, Map3k8, Map4k5, Map7d1, Mapk12, Mapk4, Mapkapk2, Marcks,
Mark1, Marveld1, Marveld2, Marveld3, Masp1, Matn2, Matn4, Mb21d2, Mbnl3, Mboat1, MCG_21548, Mcoln3, Mdfic, Me3, Mecom, Med12, Med14, Mef2c, Megf8, Meig1, Meis1, Meis2, Meis3, Mest, Metrn,
Metrnl, Mettl24, Mex3b, Mfap2, Mfap3l, Mfhas1, Mfsd2a, Mfsd6, Mgat4b, Mgst1, Miat, Mical2, Mid1ip1, Mid2, Minar2, Mindy2, Mirg, Mkrn2os, Mkx, Mlkl, Mmd, Mmp14, Mmp15, Mmp16, Mmp2,
Mmp23, Mmp25, Mnx1, Mogat1, Mogat2, Morrbid, Moxd1, Mpdz, Mpp3, Mrc2, Mrgpra4, Mrtfa, Ms4a4b, Ms4a4d, Msl1, Msl3l2, Msln, Msn, Mst1r, Msx1, Msx2, Mtag2, Mtch1, Mtcl2, Mtmr11,
Mtmr4, Muc19, Mup4, Mvb12b, Mxd4, Mycbp2, Mycbpap, Mycl, Myh9, Myl3, Myl9, Myo1b, Nmi, Myocd, Naalad2, Nalcn, Nalf1, Nbeal1, Nck2, Nckap1, Nckap1l, Ndn, Ndp, Ndst2, Nedd9,
Nefm, Nes, Neurod5, Nexn, Nfasc, Nfatc1, Nfia, Nfil3, Nfxl1, Nhsl1, Nipal2, Nipal4, Nkain3, Nkd1, Nkd2, Nkx2-2, Nkx2-4, Nkx6-2, Nlgn3, Nlrp14, Nlrp9b, Nme2, Nme5, Nnat, Nnt,
Nos1ap, Notch2, Notch3, Nox4, Npas4, Npepl1, Nppb, Npr2, Nr1h3, Nr1i2, Nr2f1, Tec, Nradd, Nrarp, Nrcam, Nrep, Nrk, Nrtn, Nrxn1, Nsd2, Nsg1, Nsg2, Nsmaf, Nsmf, Ntm,
Ntng1, Ntng2, Ntrk2, Nuak1, Nuak2, Nucb2, Nudt10, Nudt11, Nudt12, Nudt15, Nutf2, Nxf7, Nxn, Oacyl, Oaf, Oas1c, Ocln, ODZ3, Ogfr, Olfm1, Olfml2b, Olig3, Onecut2, Ophn1, Opn3,
Oprl1, Oprm1, Or10p22, Or1e1f, Id3, Or1n1b, Or2ag2b, Or2y13, Or2y7, Or4c105, Or4x13, Or5p51, Or5p69, Or5w17, Or5w18, Or6c217, Or8b35, Or8b38, Or8d1b, P3h2, P4ha3, Paip1, Pak1ip1, Pak3, Palm,
Pamr1, Pantr1, Papolb, Pappa, Paqr4, Pard6g, Parp4, Parp8, Parp9, Parva, Patj, Pawr, Pax3, Pbx1, Pbx3, Pcbd1, Pcbp4, Pcdh1, Pcdh12, Pcdh17, Pcdh18, Pcdh19, Pcdha4, Pcdhac2, Pcdhb21,
Pcgf5, Pclaf, Pcp4, Pcp4l1, Pcsk9, Pdcd4, Pde10a, Pde1a, Pde1c, Pde2a, Pde3b, Pde4b, Pde5a, Pdgfb, Pdhx, Pdlim2, Pdlim3, Pdlim7, Pdzd2, Pdzk1, Pdzk1ip1, Pdzrn3, Pdzrn4, Pea15a, Peg12,
Peli2, Perp, Pex5l, Pgcka1, Pgk2, Pglyrp1, Phc2, Phf20l1, Phlda3, Phldb2, Phlpp1, Pid1, Pik3c2a, Pik3r3, Pim1, Pimreg, Pip5kl1, Pitpnm1, Pitx2, Pkdcc, Pkia, Pkib, Pak1, Pknox2, Pla2g12b,
Pla2g4a, Plac1, Plac8, Plac9, Plagl1, Plau, Plcb1, Plce1, Plcl2, Pld2, Plekha1, Plekha2, Plekhf1, Plekhg1, Plekhg2, Plekhh3, Plekho1, Plet1, Plin2, Pllp, Plpp5, Plpp6, Pls3, Plxdc2, Plxnb1,
Pm20d2, Pmaip1, Pnrc1, Podn, Podxl, Pof1b, Pofut4, Pogk, Poglut3, Rbp7, Popdc1, Popdc3, Pot1b, Pou2f3, Pou3f2, Pou4f3, Pou6f1, Pou6f2, Ppfibp1, Pphln1, Ppnr, Ppp1r2-ps7, Ppp1r26, Ppp1r36, Ppp1r3b,
Ppp1r3c, Ppp1r3d, Ppp2r2c, Ppp4r4, Prag1, Pramel17, Pramel48, Prdm13, Prdm6, Prdm8, Prep, Mbp, Prickle1, Prkd1, Prkra, Prnd, Prob1, Prom1, Prox1, Prph, Prr5l, Prrg1, Prrg3, Prrt4, Prrx2,
Prss12, Prss23, Prss8, Prtg, Psd3, Psmb10, Psmb8, Psmb9, Psme1, Psme2, Pstpip1, Ptbp2, Ptch1, Ptchd1, Ptchd4, Ptger4, Ptgr3, Pth1r, Ptk7, Ptn, Ptpn13, Ptpn14, Ptpn20, Ptpn21, Ptpn9,
Ptprd, Ptprg, Ptprn, Ptprt, Ptx3, Pwwp3b, Pxdc1, Pxdn, Pmp22, Pycr2, Pygl, Pygo1, Rab11fip5, Rab19, Rab31, Rab32, Rab39b, Rab3b, Rab7b, Rabgap1l, Radil, Ralyl, Rapgef2, Rarres1, Rasgrf2,
Rasgrp1, Rasl10a, Rasl10b, Rassf3, Rassf9, Rbm20, Rbm46, Rbms1, Rcbtb2, Rcn2, Rdh10, Rec8, Reep5, Relt, Rem2, Rep15, Rerg, Resp18, Rexo2, Rflna, Rflnb, Rfx5, Rfx6, Rgma, Rgmb,
Rgs10, Rgs17, Rgs2, Rgs3, Rgs8, Rhbdf1, Rhbdl3, Rhob, Rhobtb3, Rhod, Rhoq, Rhou, Rhox8, Rhpn2, Rimbp2, Rims2, Rin3, Ripk4, Rit2, Rnd3, Rnf103, Rnf112, Rnf122, Rnf128, Rnf144b,
Rnf180, Rnf182, Rnf19a, Rnf213, Rnf217, Rnf43, Rnpepl1, Ro60, Ror2, RP23-64F17.3, Rrad, Rragd, Rsph9, Rtl5, Rtl8a, Rtl8c, Rtp4, S100a6, S100b, Saa2, Sack1f, Sack1g, Sall2, Sall3, Samd14,
Samd4, Saraf, Scand1, Scara3, Scd2, Scel, Scg3, Scg5, Scgn, Scn2a, Scnn1a, Scp2d1, Sct, Scx, Sdc2, Sdc3, Sel1l3, Selenon, Selenop, Sema3a, Sema3c, Sema3e, Sema3f, Sema4c, Sema6a,
Serf1, Serinc5, Serpina3h, Serpina3n, Serpinf1, Serping1, Serpinh1, Sertad4, Sertm1, Sesn3, Setbp1, Setd7, Sez6, Aig1, Sp5, Sfxn4, Sgce, Sgsh, Sh2d1a, Sh2d3c, Sh3bgr, Sh3bgrl, Sh3bp2, Sh3bp5, Sh3kbp1,
Sh3pxd2a, Sh3pxd2b, Sh3rf2, Shank2, Shb, Shd, Shisa3, Shisa4, Shisa5, Shisal1, Shoc2, Shox2, Shroom1, Shroom2, Shroom3, Sirpa, Six2, Six3, Skor1, Slamf9, Slc10a4, Slc16a10, Slc16a11, Slc16a4, Slc16a7,
Slc16a9, Slc17a6, Slc18b1, Slc19a3, Slc1a6, Slc22a15, Slc22a17, Slc22a21, Slc22a23, Slc23a3, Slc25a24, Slc25a53, Slc27a2, Slc28a2, Slc28a3, Slc2a6, Slc30a10, Slc35f1, Slc35f5, Slc35g2, Slc39a8, Slc43a3, Slc44a3, Slc45a2, Slc49a3,
Slc5a5, Slc5a7, Slc5a8, Slc6a13, Slc6a3, Slc6a4, Slc7a10, Slc8a1, Slc9a7, Slco1a5, Slco2a1, Slco3a1, Slco4c1, Slfn9, Slit3, Slitrk3, Slitrk4, Slitrk5, Sltm, Smad3, Smad6, Smarca1, Smim48, Smim5, Smo,
Smpd3, Smpdl3a, Snai1, Snai2, Snap25, Snca, Sned1, Snn, Snorc, Snx33, Snx7, Soat1, Sorbs2, Xdh, Sort1, Sos2, Sostdc1, Sowahb, Sox11, Sox18, Sox3, Sox6, Sp140l2, Sp8, Spaca1,
Spaca3, Sparc, Sparcl1, Spats2, Spats2l, Spdye4b, Speer4b, Speer4d, Spin2c, Spink5, Spire1, Spmip1, Spo11, Spock3, Spry3, Spsb1, Sptb, Spz1, Sqor, Srrm4, Ssbp2, Ssbp3, Ssh1, Ssh3, Ssty1

Gene set: NRIP1-19796622
Study: PMID:19796622
